# rhinitis

Organism: Homo sapiens
Source: Rat Genome Database disease ontology annotations
Evidence codes: EXP inferred from experiment; IAGP association of genotype and phenotype; IDA direct assay; IEP expression pattern; IMP mutant phenotype; ISO sequence orthology

A upper respiratory infectious disease which involves irritation and inflammation of the mucous membrane of the nose due to viruses, bacteria or irritants. The inflammation results in generation of excessive amounts of mucus leading to runny nose, as well as nasal congestion and post-nasal drip.

Genes annotated directly (90):
- TBXA2R (thromboxane A2 receptor): EXP from CTD PMID:12167471
- NPY (neuropeptide Y): EXP from CTD PMID:12746121
- CCL17 (C-C motif chemokine ligand 17): IEP PMID:17517104
- CCL4 (C-C motif chemokine ligand 4): IEP PMID:19786211
- IL13 (interleukin 13): ISO PMID:16120094; ISO PMID:20696593 | disease progression, ISO PMID:17088137 | susceptibility, IAGP PMID:20358028; IAGP PMID:20484924
- CCR2 (C-C motif chemokine receptor 2): susceptibility, IAGP PMID:17135764
- PIK3CD (phosphatidylinositol-4,5-bisphosphate 3-kinase catalytic subunit delta): IAGP from ClinVar PMID:25741868
- IL13RA2 (interleukin 13 receptor subunit alpha 2): ISO PMID:17088137
- IL21 (interleukin 21): ISO PMID:17982108
- IL5 (interleukin 5): ISO PMID:11884474
- TLR2 (toll like receptor 2): IEP PMID:18219831 | susceptibility, IAGP PMID:19763595
- MIF (macrophage migration inhibitory factor): ISO PMID:15922619 | severity, IEP PMID:15053202
- CD80 (CD80 molecule): ISO PMID:21108691
- LEP (leptin): IDA PMID:19860581
- ADAM33 (ADAM metallopeptidase domain 33): susceptibility, IAGP PMID:15298558; IAGP PMID:18778489
- CYSLTR2 (cysteinyl leukotriene receptor 2): IEP PMID:16689996
- CRHR1 (corticotropin releasing hormone receptor 1): IEP PMID:17597629
- MBL2 (mannose binding lectin 2): susceptibility, IAGP PMID:18831943
- TLR8 (toll like receptor 8): sexual dimorphism, IAGP PMID:18682521
- NOD2 (nucleotide binding oligomerization domain containing 2): susceptibility, IAGP PMID:12704363
- CCL24 (C-C motif chemokine ligand 24): IAGP PMID:15580493; IEP PMID:17982926
- SERPINE1 (serpin family E member 1): susceptibility, IAGP PMID:19063817
- IL9 (interleukin 9): IEP PMID:20525149
- ANG (angiogenin): IEP PMID:19178538
- NOD1 (nucleotide binding oligomerization domain containing 1): IEP PMID:20384614
- CD14 (CD14 molecule): resistance, IAGP PMID:16950285 | susceptibility, IAGP PMID:20109306
- VIP (vasoactive intestinal peptide): EXP from CTD PMID:12746121
- CCL26 (C-C motif chemokine ligand 26): IAGP PMID:15580493; IEP PMID:24989688
- TGFB1 (transforming growth factor beta 1): IEP PMID:18423831
- FIS1 (fission, mitochondrial 1): ISO PMID:28146064
- PLAU (plasminogen activator, urokinase): ISO PMID:21339035
- CX3CL1 (C-X3-C motif chemokine ligand 1): IEP PMID:14657873
- CFTR (CF transmembrane conductance regulator): EXP from CTD PMID:16083808
- IL27RA (interleukin 27 receptor subunit alpha): ISO PMID:19354069
- IL15 (interleukin 15): ISO PMID:16750998
- CTLA4 (cytotoxic T-lymphocyte associated protein 4): IEP PMID:17625281
- VEGFA (vascular endothelial growth factor A): IEP PMID:19178538
- C3AR1 (complement C3a receptor 1): severity, IEP PMID:18538384
- CAT (catalase): treatment, ISO PMID:21541033
- IL1RN (interleukin 1 receptor antagonist): IEP PMID:10224452; IEP PMID:15178892 | susceptibility, IAGP PMID:14533660
- HLA-DQB1 (major histocompatibility complex, class II, DQ beta 1): susceptibility, IAGP PMID:14990915
- IL22 (interleukin 22): severity, IEP PMID:21535180
- NGF (nerve growth factor): IEP PMID:10224365; IEP PMID:19958603
- CXCL6 (C-X-C motif chemokine ligand 6): IEP PMID:20659080
- TAP1 (transporter 1, ATP binding cassette subfamily B member): susceptibility, IAGP PMID:17982230
- HLA-DQA1 (major histocompatibility complex, class II, DQ alpha 1): susceptibility, IAGP PMID:14990915
- NOS2 (nitric oxide synthase 2): IEP PMID:18254476
- NGFR (nerve growth factor receptor): IEP PMID:18647313
- BDKRB2 (bradykinin receptor B2): IDA PMID:1890650; IMP PMID:11149999
- BDNF (brain derived neurotrophic factor): ISO PMID:20464992 | susceptibility, IAGP PMID:21723144
- HNMT (histamine N-methyltransferase): EXP from CTD PMID:17651147
- CCL7 (C-C motif chemokine ligand 7): IEP PMID:17982926
- CCR3 (C-C motif chemokine receptor 3): IAGP PMID:17135764; IEP PMID:17156343; ISO PMID:20696593
- IL16 (interleukin 16): IEP PMID:18254318; ISO PMID:19295235
- SCGB3A2 (secretoglobin family 3A member 2): IEP PMID:17218572; IEP PMID:21385388
- SFTPD (surfactant protein D): susceptibility, IAGP PMID:19493231
- CCL22 (C-C motif chemokine ligand 22): IEP PMID:17517104
- IL4R (interleukin 4 receptor): IAGP PMID:15564773
- CD28 (CD28 molecule): IEP PMID:21356099
- CDC42 (cell division cycle 42): IEP PMID:19432938
- IL1B (interleukin 1 beta): IEP PMID:10224452; ISO PMID:20490816 | susceptibility, IAGP PMID:14533660
- TLR7 (toll like receptor 7): sexual dimorphism, IAGP PMID:18682521
- OPA1 (OPA1 mitochondrial dynamin like GTPase): ISO PMID:28146064
- PTGDR2 (prostaglandin D2 receptor 2): IEP PMID:19230460; ISO PMID:19608418
- IL23R (interleukin 23 receptor): susceptibility, IAGP PMID:23696856
- IL4 (interleukin 4): EXP from CTD PMID:19672097; ISO PMID:18826099; ISO PMID:21208219
- CYSLTR1 (cysteinyl leukotriene receptor 1): IEP PMID:16689996; IMP PMID:18946234; ISO PMID:15379985; 1 more
- CRHR2 (corticotropin releasing hormone receptor 2): IEP PMID:17597629
- TLR6 (toll like receptor 6): IAGP PMID:20815312
- MFN1 (mitofusin 1): ISO PMID:28146064
- MUC5AC (mucin 5AC, oligomeric mucus/gel-forming): IEP PMID:15715404; ISO PMID:20696593
- TNF (tumor necrosis factor): IDA PMID:15120189; ISO PMID:20696593
- CCL8 (C-C motif chemokine ligand 8): IEP PMID:20625511
- MS4A2 (membrane spanning 4-domains A2): IDA PMID:15480314
- HRH1 (histamine receptor H1): EXP from CTD PMID:12167471
- IL2 (interleukin 2): susceptibility, IAGP PMID:16333313
- CCL19 (C-C motif chemokine ligand 19): ISO PMID:17947663
- BDKRB1 (bradykinin receptor B1): IEP PMID:12165532
- NTRK1 (neurotrophic receptor tyrosine kinase 1): IEP PMID:18647313
- IL18 (interleukin 18): IEP PMID:17323858; ISO PMID:17305282 | disease progression, IEP PMID:15934281
- C3 (complement C3): IEP PMID:20109314; ISO PMID:17345707
- CCL11 (C-C motif chemokine ligand 11): IEP PMID:17999785; ISO PMID:16765544 | severity, IEP PMID:16120080
- C5AR1 (complement C5a receptor 1): IEP PMID:18538384
- CYP2D6 (cytochrome P450 family 2 subfamily D member 6 (gene/pseudogene)): IAGP PMID:20088379
- IL17A (interleukin 17A): IDA PMID:19927541; IEP PMID:20506642
- HDC (histidine decarboxylase): IAGP PMID:20608921; ISO PMID:15054596
- DNAH11 (dynein axonemal heavy chain 11): IAGP from ClinVar PMID:25741868
- CASP1 (caspase 1): IEP PMID:12396474; ISO PMID:20974310
- CCL1 (C-C motif chemokine ligand 1): IEP PMID:17982926
- FCER1A (Fc epsilon receptor Ia): IEP PMID:20650300

Shown not to apply (3):
- HNMT : no association, IAGP PMID:17651147
- TAP1 : no association, IAGP PMID:12018331
- TLR2 : no association, IAGP PMID:19128592

Further genes annotated to more specific terms (129):
ABCA4 ABCB1 ADAMTS18 ADIPOQ ADNP ALB ALOX5 ALOX5AP ANXA1 APOA4 ASXL2 ASXL3 BCL2 C4A CCL2 CCL20 CCL5 CCR5 CD40 CD40LG CD86 CD8A CDHR3 CHIA CHIT1
CLDN3 CLDN7 CLEC16A CMA1 COL2A1 CRLF2 CST1 CSTA CTCF CXCR1 CXCR2 CYP24A1 CYP27B1 CYP2C19 DNAH5 DYRK1A EDN1 EGR1 EMSY ERCC1 F2 F2RL1 FCGR3A FGA FLG
GATA2 GHSR GJB2 GLCCI1 GRIA1 GRIA2 GRIN2B GSDMB GSTO1 GSTP1 HGF HLA-G HMOX1 ICAM1 IFNG IFNGR1 IGF1 IGHE IL10 IL12RB1 IL17F IL1A IL1R1 IL22RA1 IL25
IL3 IL33R IL6 IRAK4 ITGB2 KDR LDLR LPP LTC4S MIR19A MIR614 MMP2 MMP9 MRC1 MUC1 NLRC4 NOS3 NPSR1 NR3C1 OCLN OXR1 PAPSS1 PCDH1 PON1 PPARG
PPP2R5D PRDX6 PRG2 PRKG1 PRKRA PRNP PSTPIP1 PTGDS PTGS1 PTGS2 RNASE3 RORA SCGB1A1 SCN2A SETBP1 SPINK5 STXBP1 TACR1 TLR3 TLR4 TLR5 TLR9 TNC TNFRSF13B TNS1
TRPA1 TSLP WDR36 XPC

Identifier: DOID:4483
Synonyms: nasal catarrh; rhinitides; runny nose
Parent terms: is a nasal cavity disease; is a Inflammation; is a Respiratory Tract Infections
Child terms with annotated genes: allergic rhinitis (131); chronic rhinitis (3); Rhinosinusitis (56)
